Organism: Xenopus tropicalis
Source: Gene Ontology annotations
Aspect: biological process
Evidence codes: ISS sequence or structural similarity

Genes annotated directly (1):
- dyrk1a (dual specificity tyrosine-(Y)-phosphorylation regulated kinase 1A): acts upstream of or within, ISS

Further genes annotated to more specific terms (3):
melk, nlk.2, stk10

GO term: protein phosphorylation
The process of introducing a phosphate group on to a protein.
Identifier: GO:0006468
Synonyms: protein amino acid phosphorylation
Parent terms: is a phosphorylation; is a protein modification process
Child terms with annotated genes: peptidyl-serine phosphorylation (1); peptidyl-threonine phosphorylation (1); peptidyl-tyrosine phosphorylation (1); protein autophosphorylation (3)
